signal transduction by p53 class mediator
Bos taurus, Gene Ontology annotations

An intracellular signaling process that is induced by the cell cycle regulator phosphoprotein p53 or an equivalent protein.

Identifier: GO:0072331
Parent terms: is a intracellular signal transduction
Child terms with annotated genes: DNA damage response, signal transduction by p53 class mediator (17); intrinsic apoptotic signaling pathway by p53 class mediator (26)
Aspect: biological process
Evidence codes: IEA electronic annotation

Genes annotated directly (1):
- CDKN1A (cyclin dependent kinase inhibitor 1A): involved in, IEA

Further genes annotated to more specific terms (40):
- ATRX (ATRX chromatin remodeler)
- BAG6 (BAG cochaperone 6)
- BATF (basic leucine zipper ATF-like transcription factor)
- BCL3 (BCL3 transcription coactivator)
- CASP2 (caspase 2)
- CASP6 (caspase 6)
- CDIP1 (cell death inducing p53 target 1)
- CHEK2 (checkpoint kinase 2)
- DDIT4 (DNA damage inducible transcript 4)
- DDX5 (DEAD-box helicase 5)
- DYRK2 (dual specificity tyrosine phosphorylation regulated kinase 2)
- E2F7 (E2F transcription factor 7)
- EP300 (E1A binding protein p300)
- FHIT (fragile histidine triad diadenosine triphosphatase)
- FOXM1 (forkhead box M1)
- HINT1 (histidine triad nucleotide binding protein 1)
- HIPK1 (homeodomain interacting protein kinase 1)
- HIPK2 (homeodomain interacting protein kinase 2)
- JMY (junction mediating and regulatory protein, p53 cofactor)
- KAT5 (lysine acetyltransferase 5)
- MDM2 (MDM2 proto-oncogene)
- MYO6 (myosin VI)
- NDRG1 (N-myc downstream regulated 1)
- PDK2 (pyruvate dehydrogenase kinase 2)
- PHLDA3 (pleckstrin homology like domain family A member 3)
- PMAIP1 (phorbol-12-myristate-13-acetate-induced protein 1)
- PML (PML nuclear body scaffold)
- POU4F1 (POU class 4 homeobox 1)
- PPP1R13B (protein phosphatase 1 regulatory subunit 13B)
- PYCARD (PYD and CARD domain containing)
- RPS6KA6 (ribosomal protein S6 kinase A6)
- RRP8 (ribosomal RNA processing 8)
- SESN2 (sestrin 2)
- SIRT1 (sirtuin 1)
- SNW1 (SNW domain containing 1)
- STK11 (serine/threonine kinase 11)
- TP53 (tumor protein p53)
- TP53BP2 (tumor protein p53 binding protein 2)
- TP63 (tumor protein p63)
- USP10 (ubiquitin specific peptidase 10)
